# rno03320 PPAR signaling pathway

Organism: Rattus norvegicus
Source: miEAA, miRWalk Pathways mature

microRNAs (2):
- rno-miR-27a-3p
- rno-miR-27b-3p
